# phosphorus metabolism disease

Organism: Danio rerio
Source: Alliance of Genome Resources disease annotations
Evidence codes: IEA electronic annotation

Disorders in the processing of phosphorus in the body: its absorption, transport, storage, and utilization.

Associated genes (2):
- pth1a (parathyroid hormone 1a): marker via orthology, IEA based on Pth (Rno)
- pth1b (parathyroid hormone 1b): marker via orthology, IEA based on Pth (Rno)

Further genes annotated to more specific terms (19):
pigv, slc34a1a, galnt3, slc34a1b, fgf23, pigo, clcn5b, golgb1, fam20ca, clcn5a, fgf2, nherf1a, phex, pgap3, kl, pigw, fam20cb, pgap2, nherf1b

Identifier: DOID:2485
Synonyms: disorder of phosphorus metabolism; phosphorus disorder; phosphorus metabolism disorder
Parent terms: is a disease of metabolism; is a mineral metabolism disease
Child terms with annotated genes: hypophosphatemia (11); hyperphosphatemia (6); hyperphosphatasia with impaired intellectual development syndrome (5)
